AURKA (Homo sapiens): relations recorded in MSigDB transcription factor motif sets

AURKA has its expression controlled by ELK1; GABPA; GABPB2; LEF1; MYB; NRF1.